Set: GOBP_CELLULAR_RESPONSE_TO_PHORBOL_13_ACETATE_12_MYRISTATE
Species: Homo sapiens
Database: MSigDB 2026.2.Hs, GO biological process
Description: cellular response to phorbol 13-acetate 12-myristate
Exact source: GO:1904628

Members (11):
- ADAM15 (ADAM metallopeptidase domain 15)
- BTG2 (BTG anti-proliferation factor 2)
- CYBA (cytochrome b-245 alpha chain)
- DEFB104A (defensin beta 104A)
- DEFB104B (defensin beta 104B)
- FBP1 (fructose-bisphosphatase 1)
- FOS (Fos proto-oncogene, AP-1 transcription factor subunit)
- INHBB (inhibin subunit beta B)
- MAP4K1 (mitogen-activated protein kinase kinase kinase kinase 1)
- PRKD1 (protein kinase D1)
- SPHK2 (sphingosine kinase 2)
